Cell type: Dermal papilla cell, Dermal papilla
Species: Mus musculus
Database: CellMarker 2.0
Cell Ontology: CL:0011012
Papers: Distinct Regulatory Programs Control the Latent Regenerative Potential of Dermal Fibroblasts during Wound Healing. Cell stem cell 2020 (PMID 32755548)
Tissue: Dermal papilla
Condition: normal

Marker genes (1):
- Sox18 (SRY (sex determining region Y)-box 18): experiment (PMID 32755548)
